Organism: Oryza sativa
Source: Plant Cell Marker DataBase
Tissue: flower

Markers, bulk rna-seq evidence (98):
LOC4324382, LOC4325666, LOC4325798, LOC4325826, LOC4326028, LOC4326227, LOC4326503, LOC4326735, LOC4326993, LOC4328532, LOC4328615, LOC4329427, LOC4329865, LOC4329941, LOC4329949, LOC4330588, LOC4330608, LOC4330895, LOC4330968, LOC4330982, LOC4331489, LOC4331788, LOC4331836, LOC4331969, LOC4332090,
LOC4332290, LOC4332426, LOC4332457, LOC4334160, LOC4334626, LOC4334764, LOC4334881, LOC4334964, LOC4335203, LOC4335599, LOC4335902, LOC4335967, LOC4336468, LOC4336704, LOC4336955, LOC4336991, LOC4337356, LOC4337904, LOC4338176, LOC4338268, LOC4338691, LOC4338720, LOC4338729, LOC4339593, LOC4339812,
LOC4340278, LOC4340636, LOC4341387, LOC4342627, LOC4343091, LOC4343218, LOC4344256, LOC4345471, LOC4345572, LOC4345910, LOC4348359, LOC4348978, LOC4349748, LOC4350216, LOC4350399, LOC4351463, LOC4351654, LOC4351745, LOC4352329, LOC4352500, LOC4352514, LOC4352742, LOC4352758, LOC9267259, LOC9267722,
LOC9268152, Os01g02890, Os01g0606100, Os01g07260, Os01g23580, Os01g42060, Os01g47410, Os02g08080, Os03g16920, Os03g62340, Os04g15550, Os04g35560, Os05g49200, Os06g07200, Os06g47830, Os07g40320, Os08g0298800, Os08g06060, Os08g34640, Os08g35700, Os10g33420, Os11g04460, Os12g43720

Markers, experimental evidence (1):
- LOC_Os03g58600: PMID 17675402

Cell type: pollen sperm cell, flower
Plant Ontology: PO:0025121
